Organism: Arabidopsis thaliana
Source: Gene Ontology annotations
Aspect: biological process
Evidence codes: IBA biological aspect of ancestor

Genes annotated directly (2):
- ASY1 (DNA-binding HORMA family protein): involved in, IBA
- AT4G24710 (pachytene checkpoint-like protein): involved in, IBA

GO term: meiotic recombination checkpoint signaling
A signaling process that contributes to a meiotic recombination checkpoint, that acts during late prophase I (pachytene) and prevents segregation of homologous chromosomes until recombination is completed, ensuring proper distribution of the genetic material to the gametes.
Identifier: GO:0051598
Synonyms: meiotic recombination checkpoint; pachytene checkpoint; signal transduction involved in meiotic recombination checkpoint
Parent terms: is a meiotic cell cycle checkpoint signaling; is a negative regulation of meiotic nuclear division
